Organism: Homo sapiens
Source: Probes & Drugs

Targets (4):
- DDR1 (discoidin domain receptor tyrosine kinase 1): inhibitor; biochemical pActivity 6.37
- DDR2 (discoidin domain receptor tyrosine kinase 2): inhibitor; biochemical pActivity 6.1
- KDR (kinase insert domain receptor): biochemical pActivity 7.5
- TEK (TEK receptor tyrosine kinase): biochemical pActivity 5.5

Compound: GW694590A
